Organism: Homo sapiens
Source: Enrichr library Jensen TISSUES
Set type: genes or proteins expressed in a tissue or cell type
Resource: http://tissues.jensenlab.org/

Genes (62):
PHF20, CA10, DSPP, HTN1, TYRO3, XK, BMP4, FAM20C, DNAJB11, AMBN, MMP20, EIF2AK1, MMD, NOTCH1, FAM20A, SACK1H, AMTN, SCARNA14, AMELY, SLC24A4, CNOT8, KRT14, NHERF1, SRGN, DEDD,
SLC25A3, ENAM, HEBP1, PLA2G15, SPARC, LAMB3, BMP2, CST4, SPP1, SMARCA4, DLX3, TUFT1, PRDM10, AMELX, ODAPH, KLK4, STATH, SPAG16, FGF7, ALB, WDR72, MGAM, APEX1, RUNX2, SLC4A4,
ROGDI, MSX2, PLK2, ODAM, MMP25, IBSP, BGLAP, SMARCA2, IRF6, CAVIN2, GPI, MT-CO3

Gene set: Tooth_enamel
